Organism: Xenopus tropicalis
Source: Gene Ontology annotations
Aspect: molecular function
Evidence codes: IBA biological aspect of ancestor

Genes annotated directly: enables, IBA (4):
npy4r, npy5r, npy2r, XB996286

GO term: peptide YY receptor activity
Combining with gut peptide YY to initiate a change in cell activity.
Identifier: GO:0001601
Parent terms: is a neuropeptide Y receptor activity
